Organism: Homo sapiens
Source: Probes & Drugs

Targets (17):
- 1272966: biochemical pActivity 4.91
- CA: biochemical pActivity 6.21; cellular pActivity 6.21
- CA1 (carbonic anhydrase 1): biochemical pActivity 4.11
- CA12 (carbonic anhydrase 12): inhibitor; biochemical pActivity 8.74
- CA15: biochemical pActivity 5.1
- CA2 (carbonic anhydrase 2): inhibitor; biochemical pActivity 6.5
- CA3 (carbonic anhydrase 3): biochemical pActivity 5.1
- CA5A (carbonic anhydrase 5A): biochemical pActivity 5.33
- CA5B (carbonic anhydrase 5B): biochemical pActivity 5.61
- CA6 (carbonic anhydrase 6): inhibitor; biochemical pActivity 5.8
- CA7 (carbonic anhydrase 7): biochemical pActivity 7.06
- CA9 (carbonic anhydrase 9): inhibitor; biochemical pActivity 6.34
- CAN2: biochemical pActivity 5.94
- CYNT: biochemical pActivity 6.34
- MTCA1: biochemical pActivity 5.31
- MTCA2: biochemical pActivity 4.41
- NCE103: biochemical pActivity 5.92

Compound: P-TOLUENESULFONAMIDE
